RFX7 (regulatory factor X7)
Homo sapiens, ChEA3 tissue library, heart

Content: genes co-expressed with the factor in samples of this tissue

Co-expressed genes (300):
MED1 R3HDM1 HIVEP1 SETD2 ARHGAP32 SYNRG QSER1 PALS1 ZNHIT6 NIPBL RNF111 KIAA0753 BAZ1B TNKS CCDC6 RAD18 SUPT20H CKAP5 SIMC1 VEZT ZNF318 TCF12 ZNF134 PIK3C3 CSTF3
PAXIP1 ITSN1 ZNF623 RPGRIP1L SEC24B PSTK TAF2 PRRC2C BTBD7 PTPN14 TTC17 DDI2 NFYA S100PBP RCOR1 ICE1 WDR19 ZBTB24 TLK1 GEN1 SERTAD2 REST PRDM10 MED14 CSPP1
CHD8 ZNF621 TTC3 DROSHA SIN3A POFUT3 EEF1AKMT3 WAPL LATS1 ANKRD17 CEP89 HMGXB4 ROR1 CCDC77 RFFL NOL8 CAPRIN1 FARP2 DDX52 HLCS SLX4IP VPS4B ZNF532 PRKCI TJP1
SLC35B4 ACACA TNKS2 SGPL1 MSH3 TOPBP1 PRKD1 NCBP1 DMTF1 IPO9 ZSCAN22 TPGS2 PARP11 ZKSCAN5 RBM41 HEATR6 PRR14L SEC23IP PIGCP1 ANKRD45 MTMR2 ZMYM4 ZNF852 SP1 NUP153
CLINT1 GATAD2B TLK2 CREB3L2 MED23 ATXN2 ZNF236 ZFC3H1 KHDC1 ZFYVE9 CAMSAP2 ANKRD61 ZNF207 PIP5K1A ZNF35 AADAT PHF20 POLR3B POLR3C NSD3 RUFY2 SLC24A1 ZNF473 ZNF561 MSH5
TEAD1 ZNF280C PUM1 SMC6 GPATCH8 ECD FAIM SENP1 DOCK7 ARID2 NCOA6 EMSY CPAP FAM120B CHD2 CNOT1 LIN54 ZSWIM6 TMEM184C SMARCAD1 SLC37A3 DCLRE1C ZNF507 TNIK WWC2
RPRD2 MBD5 LRP6 TAMM41 YEATS2 RBL1 FIRRM RBM26 CTNND1 LPIN2 UTP14C SIPA1L1 SESTD1 ZNF660 AP3B1 PWWP2A JADE3 XPO7 SLC30A6 SEC24A SMC1A DDX18 BRAP RAPGEF6 DDX20
RSPRY1 UTP25 PRRC1 PMS2 FAM193A TPP2 ZNF391 MCM8 DZIP1 EBLN2 DHFRP1 VCAN BLTP3B SAP130 PYGO1 MID1 TCF20 RIMOC1 SCAF4 SRPK2 ZRANB3 FMNL2 RNF38 CASP2 ZSCAN25
LARS1 FKTN DIAPH3 DDX55 ZSCAN29 DCAF10 ATP6V0A2 KLHL20 ZNF280B DNAJC16 UTP20 ZBED4 USP32 TULP3 WDR5B BPTF DICER1 WDCP TOPORS NUP155 TRIM5 WDR35 CFAP221 TPR NIPAL1
APAF1 ZBTB14 TP53BP1 ZBTB33 ARHGAP21 MASP2 SLC35D1 RP11-449H3.3 DUSP11 RTTN AHCTF1 ZKSCAN8 SPICE1 ZFR TMED8 RTKN2 MAML2 RP11-244H3.4 RP1L1 ZBTB34 LUZP1 ATF2 PDZD8 KANSL1 CSE1L
CENPC TRIM32 TCP11L1 ZNF669 DHX8 CRNKL1 SCYL3 KIF23 LDHAL6A STIL PSMD10P1 NKRF TMEM39A SRD5A1 CHD6 TMTC2 CASK DCTN5 CHAMP1 MAP4K4 RBM33 ICE2 MAP4K5 GON4L RSF1
POLD3 CEP95 PBX1 ZNF587 HTT TCEANC2 ATMIN PDS5B MEX3C CTD-2010I16.1 SUV39H2 ZNF616 ZKSCAN3 SENP5 EIF4G2 SMC3 SPTLC2 MAK SEC31A NHS GPALPP1 TMEM131 RPS6KC1 PPFIBP2 RBBP9
